# sympathetic nervous system development

Organism: Macaca mulatta
Source: Gene Ontology annotations
Aspect: biological process
Evidence codes: IEA electronic annotation; ISS sequence or structural similarity

The process whose specific outcome is the progression of the sympathetic nervous system over time, from its formation to the mature structure. The sympathetic nervous system is one of the two divisions of the vertebrate autonomic nervous system (the other being the parasympathetic nervous system). The sympathetic preganglionic neurons have their cell bodies in the thoracic and lumbar regions of the spinal cord and connect to the paravertebral chain of sympathetic ganglia. Innervate heart and blood vessels, sweat glands, viscera and the adrenal medulla. Most sympathetic neurons, but not all, use noradrenaline as a post-ganglionic neurotransmitter.

Genes annotated directly (1):
- TFAP2B (transcription factor AP-2 beta): involved in, ISS

Genes annotated directly: involved in, IEA (5):
EDNRA, PHOX2B, NTRK1, SOX4, SOX11

Further genes annotated to more specific terms (6):
- ASCL1 (achaete-scute family bHLH transcription factor 1)
- CTNNB1 (catenin beta 1)
- FZD3 (frizzled class receptor 3)
- INSM1 (INSM transcriptional repressor 1)
- NRP2 (neuropilin 2)
- SEMA3F (semaphorin 3F)

Identifier: GO:0048485
Parent terms: is a system development; is a animal gross anatomical part developmental process; part of autonomic nervous system development
Child terms with annotated genes: sympathetic ganglion development (7)
